# regulation of peptidase activity (GO:0052547)

Organism: Caenorhabditis elegans
Source: WormEnrichr library GO Biological Process GeneRIF
Set type: genes linked to the term through PubMed papers that mention both

Genes (22):
- ced-3 (Cell death protein 3 subunit p17)
- try-5 (Trypsin-like protease try-5)
- elt-2 (Transcription factor elt-2)
- gon-1 (A disintegrin and metalloproteinase with thrombospondin motifs gon-1;Peptidase M12B domain-containing protein)
- xbp-1 (X-box-binding protein 1)
- emb-9 (Collagen alpha-1(IV) chain)
- rpn-6.1 (putative 26S proteasome regulatory subunit rpn-6.1)
- pept-1 (Peptide transporter family 1)
- fbl-1 (Fibulin-1)
- madd-4 (Protein madd-4)
- rpl-37A (Large ribosomal subunit protein eL43)
- rfp-1 (E3 ubiquitin-protein ligase bre-1)
- sep-1 (Separin homolog sep-1)
- clp-1 (Calpain clp-1)
- mrg-1 (Mortality factor related protein 1)
- wdr-23 (DDB1- and CUL4-associated factor 11 homolog)
- atfs-1 (Stress activated transcription factor atfs-1)
- fsn-1 (F-box/SPRY domain-containing protein 1)
- daf-2 (Insulin-like receptor subunit beta;Protein kinase domain-containing protein;receptor protein-tyrosine kinase)
- daf-16 (Forkhead box protein O)
- eif-3.K (Eukaryotic translation initiation factor 3 subunit K)
- skn-1 (BZIP domain-containing protein;Protein skinhead-1)
